# regulation of amyloid-beta formation

Organism: Sus scrofa
Source: Gene Ontology annotations
Aspect: biological process
Evidence codes: IEA electronic annotation

Any process that modulates the frequency, rate or extent of amyloid-beta formation.

Genes annotated directly (1):
- TMED10 (transmembrane p24 trafficking protein 10): involved in, IEA

Further genes annotated to more specific terms (18):
ABCG1, ADAM10, CASP3, EPHA4, TNF, CLU, BIN1, SLC2A13, PIN1, CHRNA7, RTN4, GDPD5, APOE, RECK, IFNG, GGA3, GSK3A, GSAP

Identifier: GO:1902003
Synonyms: regulation of beta-amyloid formation
Parent terms: is a regulation of amyloid precursor protein catabolic process
Regulates: regulates amyloid-beta formation
Child terms with annotated genes: positive regulation of amyloid-beta formation (11); negative regulation of amyloid-beta formation (8)
